GO term: growth cone membrane
Species: Macaca mulatta
Database: Gene Ontology annotations
Description: The portion of the plasma membrane surrounding a growth cone.
Identifier: GO:0032584
Parent terms: is a cellular anatomical structure; part of plasma membrane; part of growth cone
Aspect: cellular component
Evidence codes: IBA biological aspect of ancestor; IEA electronic annotation

Genes annotated directly (2):
- EXOC4 (exocyst complex component 4): is active in, IBA | located in, IEA
- ZFYVE27 (zinc finger FYVE-type containing 27): located in, IEA | is active in, IBA

Genes annotated directly: located in, IEA (4):
LAMP5, TRPV2, GAP43, EXOC7
